microRNA set: GO0009888 tissue development
Species: Rattus norvegicus
Database: miEAA, miRWalk GO mature

microRNAs (1):
rno-miR-7a-5p
